Organism: Homo sapiens
Source: Enrichr library HuBMAP ASCTplusB augmented 2022
Set type: marker genes of a cell type
Resource: https://hubmapconsortium.github.io/ccf-asct-reporter/

Genes (103):
- LILRA5 (leukocyte immunoglobulin like receptor A5)
- NLRP12 (NLR family pyrin domain containing 12)
- APOBEC3A (apolipoprotein B mRNA editing enzyme catalytic subunit 3A)
- PLBD1 (phospholipase B domain containing 1)
- S100A12 (S100 calcium binding protein A12)
- RBP7 (retinol binding protein 7)
- FPR1 (formyl peptide receptor 1)
- FCN
- C19orf38 (chromosome 19 open reading frame 38)
- HAL (histidine ammonia-lyase)
- TLR8 (toll like receptor 8)
- SERPINA1 (serpin family A member 1)
- TYROBP (transmembrane immune signaling adaptor TYROBP)
- NCF1C (neutrophil cytosolic factor 1C (pseudogene))
- PTAFR (platelet activating factor receptor)
- MEFV (MEFV innate immunity regulator, pyrin)
- HCAR3 (hydroxycarboxylic acid receptor 3)
- MS4A6A (membrane spanning 4-domains A6A)
- IFI30 (IFI30 lysosomal thiol reductase)
- FGL2 (fibrinogen like 2)
- TNFAIP2 (TNF alpha induced protein 2)
- AQP9 (aquaporin 9)
- FGR (FGR proto-oncogene, Src family tyrosine kinase)
- DOK3 (docking protein 3)
- SLC7A7 (solute carrier family 7 member 7)
- OLIG1 (oligodendrocyte transcription factor 1)
- CREB5 (cAMP responsive element binding protein 5)
- BST1 (bone marrow stromal cell antigen 1)
- HK3 (hexokinase 3)
- NCF1 (neutrophil cytosolic factor 1)
- LILRA1 (leukocyte immunoglobulin like receptor A1)
- LILRA6 (leukocyte immunoglobulin like receptor A6)
- TLR4 (toll like receptor 4)
- PADI2 (peptidyl arginine deiminase 2)
- GLT1D1 (glycosyltransferase 1 domain containing 1)
- HCK (HCK proto-oncogene, Src family tyrosine kinase)
- PADI4 (peptidyl arginine deiminase 4)
- LILRA2 (leukocyte immunoglobulin like receptor A2)
- LILRB2 (leukocyte immunoglobulin like receptor B2)
- SIGLEC9 (sialic acid binding Ig like lectin 9)
- CEACAM4 (CEA cell adhesion molecule 4)
- DYSF (dysferlin)
- FCGR3A (Fc gamma receptor IIIa)
- KCNE3 (potassium voltage-gated channel subfamily E regulatory subunit 3)
- MNDA (myeloid cell nuclear differentiation antigen)
- NLRC4 (NLR family CARD domain containing 4)
- FCGR1BP (Fc gamma receptor Ib, pseudogene)
- CYBB (cytochrome b-245 beta chain)
- CDA (cytidine deaminase)
- SIGLEC5 (sialic acid binding Ig like lectin 5)
- CD300C (CD300c molecule)
- SIGLEC7 (sialic acid binding Ig like lectin 7)
- SPI1 (Spi-1 proto-oncogene)
- LRRK2 (leucine rich repeat kinase 2)
- SIRPA (signal regulatory protein alpha)
- CFP (complement factor properdin)
- FCGR2A (Fc gamma receptor IIa)
- CD300LF (CD300 molecule like family member f)
- CSF1R (colony stimulating factor 1 receptor)
- ALOX5 (arachidonate 5-lipoxygenase)
- CD300E (CD300e molecule)
- ZNF467 (zinc finger protein 467)
- FOLR3 (folate receptor gamma)
- LYZ (lysozyme)
- NFAM1 (NFAT activating protein with ITAM motif 1)
- CEBPD (CCAAT enhancer binding protein delta)
- CD300LB (CD300 molecule like family member b)
- ASGR2 (asialoglycoprotein receptor 2)
- ALDH3B1 (aldehyde dehydrogenase 3 family member B1)
- ADGRE3 (adhesion G protein-coupled receptor E3)
- FPR2 (formyl peptide receptor 2)
- CSF3R (colony stimulating factor 3 receptor)
- CCR1 (C-C motif chemokine receptor 1)
- S100A8 (S100 calcium binding protein A8)
- PILRA (paired immunoglobin like type 2 receptor alpha)
- CST3 (cystatin C)
- MCEMP1 (mast cell expressed membrane protein 1)
- C5AR1 (complement C5a receptor 1)
- SIRPB1 (signal regulatory protein beta 1)
- VCAN (versican)
- CLEC7A (C-type lectin domain containing 7A)
- TREM1 (triggering receptor expressed on myeloid cells 1)
- FCN1 (ficolin 1)
- IGSF6 (immunoglobulin superfamily member 6)
- CSTA (cystatin A)
- NCF2 (neutrophil cytosolic factor 2)
- SLC11A1 (solute carrier family 11 member 1)
- CLEC4E (C-type lectin domain family 4 member E)
- MGAM (maltase-glucoamylase)
- S100A9 (S100 calcium binding protein A9)
- LILRB3 (leukocyte immunoglobulin like receptor B3)
- HSPA6 (heat shock protein family A (Hsp70) member 6)
- CLEC12A (C-type lectin domain family 12 member A)
- MPEG1 (macrophage expressed 1)
- CHST15 (carbohydrate sulfotransferase 15)
- CLEC4D (C-type lectin domain family 4 member D)
- LRRC25 (leucine rich repeat containing 25)
- CD14 (CD14 molecule)
- TLR2 (toll like receptor 2)
- SIRPB2 (signal regulatory protein beta 2)
- OSCAR (osteoclast associated Ig-like receptor)
- FCGR1A (Fc gamma receptor Ia)
- P2RY13 (purinergic receptor P2Y13)

Gene set: CD14-positive monocyte - Blood
